Organism: Danio rerio
Source: Gene Ontology annotations
Aspect: molecular function
Evidence codes: IBA biological aspect of ancestor

Genes annotated directly (1):
- glmnb (glomulin, FKBP associated protein b): enables, IBA

Further genes annotated to more specific terms (2):
fbxo43, fbxo5

GO term: ubiquitin-protein transferase inhibitor activity
Binds to and stops, prevents or reduces the activity of a ubiquitin-protein transferase.
Identifier: GO:0055105
Parent terms: is a enzyme inhibitor activity; is a ubiquitin-protein transferase regulator activity
Child terms with annotated genes: ubiquitin ligase inhibitor activity (2)
